# regulation of G protein-coupled receptor signaling pathway

Organism: Candida albicans SC5314
Source: Gene Ontology annotations
Aspect: biological process
Evidence codes: IMP mutant phenotype

Any process that modulates the frequency, rate or extent of G protein-coupled receptor signaling pathway.

Genes annotated directly (1):
- SST2 (GTPase-activating protein): acts upstream of or within, IMP PMID:16400182

Further genes annotated to more specific terms (2):
SCH9, CAALFM_C109320CA

Identifier: GO:0008277
Synonyms: regulation of G protein coupled receptor protein signaling pathway; regulation of G protein coupled receptor protein signalling pathway; regulation of G-protein coupled receptor protein signaling pathway; regulation of G-protein coupled receptor protein signalling pathway; regulation of G-protein-coupled receptor protein signalling pathway; regulation of GPCR protein signaling pathway
Parent terms: is a regulation of signal transduction
Regulates: regulates G protein-coupled receptor signaling pathway
Child terms with annotated genes: negative regulation of G protein-coupled receptor signaling pathway (3); regulation of adenylate cyclase-activating G protein-coupled receptor signaling pathway (1)
